MFAP5 (Homo sapiens): relations recorded in curated interaction databases

MFAP5 interacts with AHR (BioGRID) [PMID 33961781]; AMD1 (BioGRID) [PMID 33961781]; ARV1 (BioGRID) [PMID 33961781]; ASB3 (BioGRID) [PMID 33961781]; CTU1 (BioGRID) [PMID 33961781]; EGFL7 (BioGRID) [PMID 33961781]; EMILIN2 (BioGRID) [PMID 33961781]; EMILIN3 (BioGRID) [PMID 33961781]; EOGT (BioGRID) [PMID 33961781]; ERGIC1 (BioGRID) [PMID 33961781]; FBLN1 (BioGRID/HPRD) [PMID 12122015, 33961781]; FBN1 (HPRD) [PMID 12122015]; FBN2 (BioGRID/HPRD) [PMID 12122015, 33961781]; GALNT18 (BioGRID) [PMID 33961781]; GDF11 (BioGRID) [PMID 33961781]; GGPS1 (BioGRID) [PMID 33961781]; GRN (BioGRID) [PMID 33961781]; HSPA5 (BioGRID) [PMID 33961781]; JAG2 (BioGRID) [PMID 33961781]; KIAA0232 (BioGRID) [PMID 33961781]; LAMA5 (BioGRID) [PMID 33961781]; LDLR (BioGRID) [PMID 33961781]; LOXL2 (BioGRID) [PMID 33961781]; LTBP4 (BioGRID) [PMID 33961781]; MANBA (BioGRID) [PMID 33961781].
MFAP5 interacts with MEGF6 (HPRD) [PMID 12122015]; MELK (BioGRID) [PMID 33961781]; MICA (BioGRID) [PMID 33961781]; MIOS (BioGRID) [PMID 33961781]; MOCS1 (BioGRID) [PMID 33961781]; NEO1 (BioGRID) [PMID 33961781]; NOCT (BioGRID) [PMID 33961781]; NOTCH3 (BioGRID) [PMID 33961781]; PASK (BioGRID) [PMID 33961781]; PRSS12 (BioGRID) [PMID 33961781]; RALGAPB (BioGRID) [PMID 33961781]; SELENON (BioGRID) [PMID 33961781]; SULF1 (BioGRID) [PMID 33961781]; TRPC4AP (BioGRID) [PMID 33961781]; TUBA4A (BioGRID) [PMID 33961781]; TUBB2A (BioGRID) [PMID 33961781]; TUBB3 (BioGRID) [PMID 33961781]; TUBB4B (BioGRID) [PMID 33961781]; USP22 (BioGRID) [PMID 33961781]; VWDE (BioGRID) [PMID 33961781]; ZNF507 (BioGRID) [PMID 33961781].